Compounds and their targets, Probes & Drugs
Organism: Homo sapiens

BETRIXABAN: F10 (inhibitor; biochemical pActivity 9.93; drug target); KCNH2 (biochemical pActivity 5.4; cellular pActivity 5.05); F2 (biochemical pActivity 4.75; cellular pActivity 7.75)
FIDEXABAN: F10 (modulator; biochemical pActivity 9.96); PRSS1 (biochemical pActivity 6.55); F2 (biochemical pActivity 5.7)
NF 546: F11 (biochemical pActivity 5.13)
NF279: F11 (biochemical pActivity 5.34); P2RX1 (antagonist; biochemical pActivity 7.5); TIMP3 (cellular pActivity 9.07)
PMID24418773C37: F11 (biochemical pActivity 6.38); PROC (inhibitor; biochemical pActivity 7.4); F2 (biochemical pActivity 6.18)
ONO-7684: F11 (biochemical pActivity 8.7)
BMS-962212: F11 (biochemical pActivity 9.15); KLKB1 (biochemical pActivity 6.51)
CLAVATADINE B: F11 (covalent; biochemical pActivity 4.57)
FRUNEXIAN: F11 (inhibitor; biochemical pActivity 8.15)
PD194622: F11 (inhibitor; covalent)
PD194625: F11 (inhibitor; covalent)
PD194626: F11 (inhibitor; covalent)
PD195368: F11 (inhibitor; covalent)
CLAVATADINE A: F11 (inhibitor; covalent; biochemical pActivity 5.89)
PD194728: F11 (inhibitor; covalent; biochemical pActivity 6.07)
PD193509: F11 (inhibitor; covalent; biochemical pActivity 6.3)
PD194726: F11 (inhibitor; covalent; biochemical pActivity 6.6)
alpha-ketothiazole analogue 36: F11 (inhibitor; covalent; biochemical pActivity 7.5); F2 (biochemical pActivity 5.96); F10 (biochemical pActivity 5.72)
ETHANOLAMINE OLEATE: F12 (activator)
PD179548: F12 (biochemical pActivity 4.17)
Coumarin-3-carboxanilide: F12 (biochemical pActivity 4.38); MAOB (cellular pActivity 6.12); MAOA (cellular pActivity 4.88)
N-Methylisatin: F12 (biochemical pActivity 4.42); TTR (biochemical pActivity 5.2); PARK7 (inhibitor; covalent)
PD183056: F12 (biochemical pActivity 4.48); PARK7 (inhibitor; covalent)
PD242455: F12 (biochemical pActivity 4.62)
PD182782: F12 (biochemical pActivity 4.66)
PD182122: F12 (biochemical pActivity 4.76)
PD182524: F12 (biochemical pActivity 4.83); TGM2 (biochemical pActivity 4.19)
PD182431: F12 (biochemical pActivity 5.1)
PD182117: F12 (biochemical pActivity 5.11)
PD179174: F12 (biochemical pActivity 5.26); BCHE (biochemical pActivity 5.58)
PD181946: F12 (biochemical pActivity 5.59)
PD178844: F12 (biochemical pActivity 6.13)
PD181958: F12 (biochemical pActivity 6.19)
PD181955: F12 (biochemical pActivity 6.21)
PD182450: F12 (biochemical pActivity 6.21); ACHE (biochemical pActivity 6.04); BCHE (biochemical pActivity 5.51)
PD179157: F12 (biochemical pActivity 6.4); CES2 (biochemical pActivity 6.4)
PD179159: F12 (biochemical pActivity 6.78); CES2 (biochemical pActivity 6.78)
PD129618: F12 (biochemical pActivity 7.14); CES2 (biochemical pActivity 7.14); GALR3 (cellular pActivity 5.96)
p-Anisil: F12 (biochemical pActivity 7.15); CES2 (biochemical pActivity 7.15)
PD179625: F12 (biochemical pActivity 7.48); CES2 (biochemical pActivity 7.48)
